# RNA binding

Organism: Drosophila melanogaster
Source: Gene Ontology annotations
Aspect: molecular function
Further genes annotated only to more specific terms: 634
Evidence codes: IBA biological aspect of ancestor; IDA direct assay; IEA electronic annotation; IMP mutant phenotype; IPI physical interaction; ISA sequence alignment; ISM sequence model; ISS sequence or structural similarity; NAS non-traceable author statement

Binding to an RNA molecule or a portion thereof.

Genes annotated directly (55):
- bru1 (bruno 1): enables, IDA PMID:16469699; IEA
- Adat1 (Adenosine deaminase, tRNA-specific 1): enables, IMP PMID:10629039; IEA
- lark (lark): enables, NAS PMID:15452872; IDA PMID:25211129; IEA
- SNRPG (Small nuclear ribonucleoprotein G): contributes to, IBA | enables, IEA; ISS
- roq (roquin): enables, ISS; IEA
- U2af50 (U2 small nuclear riboprotein auxiliary factor 50): enables, IMP PMID:21406555; IEA
- su(sable) (suppressor of sable): enables, IDA PMID:9121479; IEA
- elav (embryonic lethal abnormal vision): enables, IDA PMID:14522950; IEA
- bru2 (bruno 2): enables, IEA; ISA PMID:15181172
- msl-3 (male-specific lethal 3): enables, IPI with lncRNA:roX2 PMID:24990964
- vas (vasa): enables, IDA PMID:16630817
- bru3 (bruno 3): enables, IDA PMID:15181172; IEA
- Pabp2 (Pabp2): enables, IDA PMID:10481015; IEA
- LSm7 (Like Sm 7): contributes to, ISS; IBA | enables, IEA
- larp (La related protein): enables, IBA; IEA
- Atx2 (Ataxin-2): enables, IDA PMID:29772202; IEA
- Pym (Partner of Y14 and Mago): enables, IDA PMID:14968132; IBA
- TH1 (TH1): enables, IDA PMID:12782658; IBA
- CG6610 (uncharacterized protein): contributes to, ISS; IBA | enables, IEA
- Unr (Upstream of N-ras): enables, IDA PMID:36688322
- x16 (x16 splicing factor): enables, IEA; ISM PMID:10640718
- heca (headcase): enables, IDA PMID:40153502
- pum (pumilio): enables, IPI with Ace PMID:18463699; IPI with dlg1 PMID:18463699; IEA
- bol (boule): enables, IMP PMID:8657280; IEA
- orb2 (orb2): enables, NAS PMID:10908586; IEA; ISM PMID:17965711
- tra2 (transformer 2): enables, NAS PMID:3144434; NAS PMID:8124712; IEA
- Su(var)205 (Suppressor of variegation 205): enables, IDA PMID:24990964
- SrpRalpha (Signal recognition particle receptor alpha): enables, NAS PMID:8360279
- CG3927 (uncharacterized protein): enables, IEA; ISM PMID:21203494
- cup (cup): enables, IDA PMID:16469699
- Mt2 (Methyltransferase 2): enables, IMP PMID:29444437
- CG4021 (uncharacterized protein): enables, IEA; ISM PMID:21203494
- LS2 (Large Subunit 2): enables, IMP PMID:21406555; IEA
- Fmr1 (Fragile X messenger ribonucleoprotein 1): enables, IDA PMID:12446764; IPI with Dscam1 PMID:23666178; IEA
- eIF4G1 (eukaryotic translation initiation factor 4G1): enables, IDA PMID:8027064; IEA
- RanGAP (Ran GTPase activating protein): enables, IDA PMID:26308891
- LSm3 (Like Sm 3): contributes to, IBA | enables, IEA
- tut (tumorous testis): enables, IDA PMID:25412508; IEA
- Nsun2 (NOP2-Sun domain family, member 2): enables, IMP PMID:29444437; IEA
- Pur-alpha (Purine-rich binding protein-alpha): enables, IDA PMID:17698009; IDA PMID:23553836
- piwi (P-element induced wimpy testis): enables, IDA PMID:28472469; IEA
- Ude (Uracil-DNA degrading factor): enables, IDA PMID:21134127
- nsr (novel spermatogenesis regulator): enables, IEA; ISM PMID:21203494
- maca (maca): enables, IEA; ISS PMID:34181646
- me31B (maternal expression at 31B): enables, IDA PMID:16469699
- dbe (dribble): enables, IDA PMID:16542639; IEA
- Rrp47 (Ribosomal RNA processing 47): enables, IBA; IEA
- Pof (Painting of fourth): enables, NAS PMID:11353870; IEA
- msi (musashi): enables, IEA; ISM PMID:8043282
- qkr58E-3 (quaking related 58E-3): enables, IDA PMID:9804767; IEA; ISM PMID:21203494
- mle (maleless): enables, IBA; IEA
- qkr54B (quaking related 54B): enables, IDA PMID:9804767; IEA
- Nelf-E (Negative elongation factor E): enables, IDA PMID:12782658; IEA
- PPYR1 (Protein phosphatase Y regulator 1): enables, IDA PMID:16631104; IEA; IBA
- Pcf11 (Pcf11 cleavage and polyadenylation factor subunit): enables, IDA PMID:16387654

Genes annotated directly: enables, IEA (231):
eIF3b, TyrRS-m, Rbfox1, Saf-B, Psi, Hrb87F, eIF3d2, DIP1, CG17768, Dis3, qkr58E-1, Mtr4, Rsf1, tst, CG34140, trv, RpS9, Atx-1, CG14100, Ythdf, CG10466, LSm1, eIF4G2, CG4612, CG18259,
eIF3a, papi, mRpS5, hfp, eIF4E4, CG7849, Rox8, Ythdc1, nop5, AGO3, eIF1A, HnRNP-K, Rbp4, btz, eIF4E6, eIF2alpha, ath, Adar, NAT1, CG12129, aub, ps, CG4806, mRpL21, RpL26,
CG5808, orb, RpS4, qkr58E-2, snf, mRpL1, B52, CG4866, pAbp, CG2100, CG7006, shep, eIF4E5, tsu, CG13690, su(w[a]), CG14230, AGO1, Smn, RpS3, Pop4, CG3808, Imp, eIF4E1, l(2)10685,
CG7903, rin, fz3, CG11454, Clp, eIF4E7, CG14628, CG46521, scaf6, Cbp80, Trm1, RnpS1, SLIRP2, CG46507, Nop60B, CG8778, CstF64, Rb97D, CG1316, AIMP1, Pus10, La, CG46511, Cpsf6, Dis3l2,
xmas, RpS18, Hrb98DE, eIF4E3, ssx, eIF2D, hrg, RpS20, eIF3d1, CG18596, CG11109, CG31957, SF2, mod, CG46509, mRpL24, SLIRP1, bsf, Ref2, sm, Upf2, RpS5a, DCP2, CG13124, mask,
l(1)G0004, nanos, CG3045, RpL8, CG46519, pasha, fne, Pus7, stau, SC35, CG7488, SmE, eIF3g1, Srp68, Rbp1, CG18823, tral, rump, eIF4EHP, CG7878, Csl4, CG10384, Hrb27C, RluA-2, cyp33,
RluA-1, CG32344, AGO2, Secp43, Prp8, spen, Edc3, CG14506, Neos, CG3294, Caper, CG4119, Paip1, Spx, Sf3b6, beta-PheRS, U2af38, CG46510, CG34334, MCTS1, mub, fus, BicC, how, eEF5,
Hez, srl, CG12493, Rbp9, CG10948, Lsm12a, eIF3k, Dp1, CG7907, Sxl, CG34354, CG14322, CG11726, PNPase, heph, RpS15, Spf45, CG6961, exu, NHP2, eIF3c, mxt, CG44249, hyd, eIF3g2,
RpS2, Nufip, spoon, Rbp6, PAN3, Rbp1-like, loqs, Rnp4F, Ref1, RpS5b, TyrRS, CG14641, Achl, Pus1, Slbp, Cbp20, Cnot4, r2d2, Lsm11, peng, CG9630, CG15014, Sbat, cpo, smg,
CG46506, Syp, drosha, CG46512, CG8545, RNaseX25

Genes annotated directly: enables, ISS (47):
cactin Cdc5 CG10324 CG11263 CG11414 CG1142 CG11444 CG11563 CG12259 CG12343 CG12477 CG13625 CG15432 CG17168 CG2145 CG2685 CG33172 CG3436 CG4438 CG4611 CG5334 CG5347 CG5913 CG5986 CG6015
CG6179 CG6418 CG6686 CG6712 CG9667 crn Mat89Ba MTPAP Nelf-A NELF-B Phax Phf5a Pop5 Prp3 Prp31 Prp6 Rnmt RpL5 Sf3a2 Sf3b1 Sf3b2 U3-55K

Genes annotated directly: enables, IEA; ISS; IBA (12):
- SmD3 (Small ribonucleoprotein particle protein SmD3)
- Sf3a1 (Splicing factor 3a subunit 1)
- CG42458 (uncharacterized protein)
- CG9344 (uncharacterized protein)
- CG10803 (uncharacterized protein)
- ncm (nucampholin)
- Spf30 (Splicing factor 30)
- CG4896 (uncharacterized protein)
- CG10341 (uncharacterized protein)
- CG31550 (uncharacterized protein)
- SmF (Small ribonucleoprotein particle protein SmF)
- SmD1 (Small ribonucleoprotein particle protein SmD1)

Genes annotated directly: enables, IBA (82):
armi, Ars2, AspRS, bgcn, Brr2, Capr, CG11417, CG11583, CG12491, CG12782, CG13850, CG2124, CG2186, CG2691, CG30122, CG31249, CG31643, CG3225, CG32533, CG34105, CG4291, CG43711, CG43902, CG4619, CG4622,
CG4884, CG6204, CG7728, CG8833, CG8915, Cpsf73, Dhx15, Dna2, eIF1, eIF3i, Helz, HisRS, kz, l(2)37Cb, mbl, mRpS9, Mtr3, Nlp, nocte, Non1, Nph, Nup98-96, nxf2, Nxf3, obe,
pcm, pea, Prp16, Prp40, Rae1, Ranbp21, Rat1, RpL11, RpL13, RpL22, RpL22-like, RpL3, RpL4, RpL6, Rpp25, Rpp30, RpS10a, RpS10b, RpS16, Rrp46, Sec63, Setx, Ski6, Son, spn-E,
Surf6, swm, Trax, Tsr1, WDR79, wmd, Zcchc7

Genes annotated directly: enables, IEA; IBA (59):
- barc (barricade)
- caz (cabeza)
- CG10909 (uncharacterized protein)
- CG10993 (uncharacterized protein)
- CG11123 (uncharacterized protein)
- CG12288 (uncharacterized protein)
- CG13807 (uncharacterized protein)
- CG14414 (uncharacterized protein)
- CG14718 (uncharacterized protein)
- CG2931 (uncharacterized protein)
- CG32706 (uncharacterized protein)
- CG32708 (uncharacterized protein)
- CG3335 (uncharacterized protein)
- CG3594 (uncharacterized protein)
- CG40813 (uncharacterized protein)
- CG41562 (uncharacterized protein)
- CG4887 (uncharacterized protein)
- CG6701 (uncharacterized protein)
- CG6937 (uncharacterized protein)
- CG6999 (uncharacterized protein)
- CG7879 (uncharacterized protein)
- CG9004 (uncharacterized protein)
- CG9346 (uncharacterized protein)
- cocoon (cocoon)
- Cpsf100 (Cleavage and polyadenylation specificity factor 100)
- Dcr-1 (Dicer-1)
- Dcr-2 (Dicer-2)
- eIF4B (eukaryotic translation initiation factor 4B)
- eIF4H1 (eukaryotic translation initiation factor 4H1)
- eIF4H2 (eukaryotic translation initiation factor 4H2)
- Fib (Fibrillarin)
- glo (glorund)
- hoip (hoi-polloi)
- Isha (Insulator su(Hw) mRNA adaptor)
- l(2)05287 (lethal (2) 05287)
- Larp7 (La related protein 7)
- Mov10 (Mov10 RISC complex RNA helicase)
- nonA (no on or off transient A)
- nonA-l (nonA-like)
- PCID2 (PCI domain-containing protein 2)
- RpL10Aa (Ribosomal protein L10Aa)
- RpL10Ab (Ribosomal protein L10Ab)
- RpL14 (Ribosomal protein L14)
- RpL19 (Ribosomal protein L19)
- RpL30 (Ribosomal protein L30)
- RpL7 (Ribosomal protein L7)
- RpL7-like (Ribosomal protein L7-like)
- RpL7A (Ribosomal protein L7A)
- Rrp4 (Rrp4)
- Rrp40 (Ribosomal RNA processing 40)
- sbr (small bristles)
- sqd (squid)
- Srp54 (Splicing regulatory protein 54)
- TBPH (TAR DNA-binding protein-43 homolog)
- Tdrd3 (Tudor domain containing 3)
- trsn (translin)
- Upf1 (Upf1 RNA helicase)
- vig (vasa intronic gene)
- vig2 (vig2)

Genes annotated directly: enables, IEA; ISS (10):
- CG10418 (uncharacterized protein)
- CG11360 (uncharacterized protein)
- CG2021 (uncharacterized protein)
- nito (spenito)
- noi (noisette)
- Set1 (SET domain containing 1)
- SF1 (Splicing factor 1)
- SmB (Small ribonucleoprotein particle protein SmB)
- SmD2 (Small ribonucleoprotein particle protein SmD2)
- snRNP-U1-70K (small ribonucleoprotein particle U1 subunit 70K)

Genes annotated directly: enables, ISS; IBA (4):
c12.1, CG1542, CG31368, CG1582

Complexes and other annotated entities (3):
- Ribonuclease MRP complex: enables, NAS PMID:31287870
- NELF negative elongation factor complex: enables, IDA PMID:15741180
- Box H/ACA ribonucleoprotein complex: enables, NAS PMID:26669894

Identifier: GO:0003723
Parent terms: is a nucleic acid binding
Child terms with annotated genes: tRNA binding (36); RNA cap binding (16); regulatory region RNA binding (1); G-quadruplex RNA binding (2); double-stranded RNA binding (22); single-stranded RNA binding (36); mRNA binding (655); 7S RNA binding (6); snRNA binding (37); rRNA binding (49); snoRNA binding (21); RNA modification guide activity (11); ribonuclease P RNA binding (9); RNA stem-loop binding (4); pre-mRNA binding (37); regulatory RNA binding (16); telomerase RNA binding (3); primary miRNA binding (1); pre-miRNA binding (2); histone pre-mRNA DCP binding (1); lncRNA binding (12); alpha-aminoacyl-tRNA binding (1); GU repeat RNA binding (1)
